Organism: Homo sapiens
Source: Enrichr library Orphanet Augmented 2021
Set type: genes associated with a disease
Resource: http://www.orphadata.org/

Genes (101):
SPP2 GPATCH2L GRAMD4P3 LINC02898 EFCAB3 BRWD1 HNRNPA1P54 ATP9B REXO1L1P ASTN2 SPINK9 ORC4 SULT1B1 ZNF37A USP8 SFT2D2 KPNA5 SHPRH FRK SLC35E3 ZNF519 ASB3 MIPOL1 FAM228B HTN1
TMEM45A SKINT1L SCAI OR4A14P DDHD1 GNRHR2 NEDD4 VPS13B TMEM182 INTS6 CCDC144A INTU ZNF280D TBC1D8B CYSLTR1 REV3L MORC4 OLA1P3 FTO GADL1 CFAP69 PPIP5K2 RPAP2 GSG1 SHISA9
FBXO15 KIAA1328 TMEM212 LRRC57 FAM241A AC008072 ZNF37BP CCDC122 ADAMTSL3 TBC1D32 ZNF26 ZNF471 PUS7L MGAT4C ODF2L LDHAL6CP CFAP54 FSIP2 LCLAT1 WDPCP AC008565 ZC3H11D ZNF891 ZSCAN30 BMS1P1
ADAM32 OPHN1 GALR1 CCDC90B AL023806 POU5F2 NOPCHAP1 CCDC144BP ZNF562 MAB21L3 TEX9 PCDHA4 MTRFR TIGD1 CLN5 C4orf36 ZNF451 ALG11 PGM5P2 PHC3 USP33 HTN3 AGO3 BLOC1S6 SMAD2
EYS

Gene set: Hermansky-Pudlak syndrome type 9 ORPHA:280663
